Organism: Xenopus tropicalis
Source: Gene Ontology annotations
Aspect: cellular component
Evidence codes: IBA biological aspect of ancestor

Genes annotated directly (2):
- sqstm1 (sequestosome 1): is active in, IBA
- trim37 (tripartite motif containing 37): is active in, IBA

GO term: aggresome
An inclusion body formed by dynein-dependent retrograde transport of an aggregated protein on microtubules.
Identifier: GO:0016235
Parent terms: is a inclusion body
